otitis media
Danio rerio, Alliance of Genome Resources disease annotations

A otitis which involves inflammation of the middle ear.

Identifier: DOID:10754
Synonyms: A2ML1-RELATED CONDITION; COME/ROM; Middle Ear Inflammation; OMS
Parent terms: is a middle ear disease; is a Otitis
Child terms with annotated genes: mastoiditis (9); suppurative otitis media (4)
Evidence codes: IEA electronic annotation

Associated genes (86):
- a2m2a (alpha-2-macroglobulin 2, member a): implicated via orthology, IEA based on A2ML1 (Hsa)
- a2m2c (alpha-2-macroglobulin 2, member c): implicated via orthology, IEA based on A2ML1 (Hsa)
- a2m2e (alpha-2-macroglobulin 2, member e): implicated via orthology, IEA based on A2ML1 (Hsa)
- a2m2f (alpha-2-macroglobulin 2, member f): implicated via orthology, IEA based on A2ML1 (Hsa)
- a2m3a (alpha-2-macroglobulin 3, member a): implicated via orthology, IEA based on A2ML1 (Hsa)
- a2m3d (alpha-2-macroglobulin 3, member d): implicated via orthology, IEA based on A2ML1 (Hsa)
- a2m3f (alpha-2-macroglobulin 3, member f): implicated via orthology, IEA based on A2ML1 (Hsa)
- a2m3g (alpha-2-macroglobulin 3, member g): implicated via orthology, IEA based on A2ML1 (Hsa)
- a2m3h (alpha-2-macroglobulin 3, member h): implicated via orthology, IEA based on A2ML1 (Hsa)
- apcs (amyloid P component, serum): marker via orthology, IEA based on CRP (Hsa)
- btc (betacellulin, epidermal growth factor family member): marker via orthology, IEA based on Btc (Rno)
- c3a.1 (complement C3a, tandem duplicate 1): marker via orthology, IEA based on C3 (Hsa)
- c3a.2 (complement C3a, tandem duplicate 2): marker via orthology, IEA based on C3 (Hsa)
- c3a.3 (complement C3a, tandem duplicate 3): marker via orthology, IEA based on C3 (Hsa)
- c3a.4 (complement C3a, tandem duplicate 4): marker via orthology, IEA based on C3 (Hsa)
- c3a.6 (complement C3a, tandem duplicate 6): marker via orthology, IEA based on C3 (Hsa)
- c3b.1 (complement C3b, tandem duplicate 1): marker via orthology, IEA based on C3 (Hsa)
- c3b.2 (complement C3b, tandem duplicate 2): marker via orthology, IEA based on C3 (Hsa)
- cat (catalase): marker via orthology, IEA based on Cat (Rno)
- cby1 (chibby 1, beta catenin antagonist): implicated via orthology, IEA based on Cby1 (Mmu)
- ccr2 (C-C motif chemokine receptor 2): implicated via orthology, IEA based on CX3CR1 (Hsa)
- crp3 (C-reactive protein 3): marker via orthology, IEA based on CRP (Hsa)
- crp4 (C-reactive protein 4): marker via orthology, IEA based on CRP (Hsa)
- crp5 (c-reactive protein, pentraxin-related 5): marker via orthology, IEA based on CRP (Hsa)
- crp6 (C-reactive protein 6): marker via orthology, IEA based on CRP (Hsa)
- crp7 (C-reactive protein 7): marker via orthology, IEA based on CRP (Hsa)
- ctsba (cathepsin Ba): marker via orthology, IEA based on Ctsb (Rno)
- ctsbb (cathepsin Bb): marker via orthology, IEA based on Ctsb (Rno)
- ctsk (cathepsin K): marker via orthology, IEA based on Ctsk (Rno)
- ctsl.1 (cathepsin L.1): marker via orthology, IEA based on Ctsl (Rno)
- ctsla (cathepsin La): marker via orthology, IEA based on Ctsl (Rno)
- ctslb.4 (ctslb.4): marker via orthology, IEA based on Ctsl (Rno)
- dnah5 (dynein, axonemal, heavy chain 5): implicated via orthology, IEA based on Dnah5 (Mmu)
- e2f4 (E2F transcription factor 4): implicated via orthology, IEA based on E2f4 (Mmu)
- enpp1 (ectonucleotide pyrophosphatase/phosphodiesterase 1): implicated via orthology, IEA based on Enpp1 (Mmu)
- eya4 (EYA transcriptional coactivator and phosphatase 4): implicated via orthology, IEA based on Eya4 (Mmu)
- fbxo11a (F-box protein 11a): implicated via orthology, IEA based on Fbxo11 (Mmu)
- fbxo11b (F-box protein 11b): implicated via orthology, IEA based on Fbxo11 (Mmu)
- fgfr1a (fibroblast growth factor receptor 1a): implicated via orthology, IEA based on Fgfr1 (Mmu)
- fgfr1b (fibroblast growth factor receptor 1b): implicated via orthology, IEA based on Fgfr1 (Mmu)
- flt1 (fms related receptor tyrosine kinase 1): marker via orthology, IEA based on Flt1 (Rno)
- hbl1 (hexose-binding lectin 1): implicated via orthology, IEA based on MBL2 (Hsa)
- hbl2 (hexose-binding lectin 2): implicated via orthology, IEA based on MBL2 (Hsa)
- hbl4 (hexose-binding lectin 4): implicated via orthology, IEA based on MBL2 (Hsa)
- icam3 (intercellular adhesion molecule 3): marker via orthology, IEA based on ICAM1 (Hsa)
- idua (alpha-L-iduronidase): implicated via orthology, IEA based on Idua (Mmu)
- ifng1 (interferon gamma 1): marker via orthology, IEA based on IFNG (Hsa)
- ifng1r (interferon gamma related): marker via orthology, IEA based on IFNG (Hsa)
- il10 (interleukin 10): marker via orthology, IEA based on IL10 (Hsa), Il10 (Rno) | implicated via orthology, IEA based on IL10 (Hsa)
- il17a/f1 (interleukin 17a/f1): marker via orthology, IEA based on Il17a (Rno)
- il17a/f2 (interleukin 17a/f2): marker via orthology, IEA based on Il17a (Rno)
- il17a/f3 (interleukin 17a/f3): marker via orthology, IEA based on Il17a (Rno)
- il1b (interleukin 1, beta): marker via orthology, IEA based on Il1b (Rno)
- il4r.1 (interleukin 4 receptor, tandem duplicate 1): implicated via orthology, IEA based on Il4r (Rno)
- il4r.2 (interleukin 4 receptor, tandem duplicate 2): implicated via orthology, IEA based on Il4r (Rno)
- il6 (interleukin 6 (interferon, beta 2)): implicated via orthology, IEA based on IL6 (Hsa) | marker via orthology, IEA based on Il6 (Rno)
- kdr (kinase insert domain receptor (a type III receptor tyrosine kinase)): marker via orthology, IEA based on Kdr (Rno)
- lmna (lamin A): implicated via orthology, IEA based on Lmna (Mmu)
- mbl2 (mannose binding lectin 2): implicated via orthology, IEA based on MBL2 (Hsa)
- mecom (MDS1 and EVI1 complex locus): implicated via orthology, IEA based on Mecom (Mmu)
- muc5d (mucin 5d): marker via orthology, IEA based on MUC5AC (Hsa), MUC5B (Hsa)
- naglu (N-acetylglucosaminidase, alpha): implicated via orthology, IEA based on Naglu (Mmu)
- nf2a (NF2, moesin-ezrin-radixin like (MERLIN) tumor suppressor a): implicated via orthology, IEA based on Nf2 (Mmu)
- nos2a (nitric oxide synthase 2a, inducible): marker via orthology, IEA based on Nos2 (Rno)
- nos2b (nitric oxide synthase 2b, inducible): marker via orthology, IEA based on Nos2 (Rno)
- phex (phosphate regulating endopeptidase homolog, X-linked): implicated via orthology, IEA based on Phex (Mmu)
- pth1a (parathyroid hormone 1a): marker via orthology, IEA based on PTH (Hsa)
- pth1b (parathyroid hormone 1b): marker via orthology, IEA based on PTH (Hsa)
- rela (RELA proto-oncogene, NF-kB subunit a): marker via orthology, IEA based on RELA (Hsa)
- rpl38 (ribosomal protein L38): implicated via orthology, IEA based on Rpl38 (Mmu)
- sall4 (spalt-like transcription factor 4): implicated via orthology, IEA based on Sall4 (Mmu)
- scn2b (sodium channel, voltage-gated, type II, beta): marker via orthology, IEA based on Scn2b (Rno)
- sh3pxd2b (SH3 and PX domains 2B): implicated via orthology, IEA based on Sh3pxd2b (Mmu)
- si:dkey-239j18.2 (si:dkey-239j18.2): marker via orthology, IEA based on Ctsl (Rno)
- tbx1 (T-box transcription factor 1): implicated via orthology, IEA based on Tbx1 (Mmu)
- tgif1 (TGFB-induced factor homeobox 1): implicated via orthology, IEA based on Tgif1 (Mmu)
- tlr2 (toll-like receptor 2): marker via orthology, IEA based on TLR2 (Hsa)
- tlr4ba (toll-like receptor 4b, duplicate a): marker via orthology, IEA based on TLR4 (Hsa)
- tlr7 (toll-like receptor 7): implicated via orthology, IEA based on TLR7 (Hsa)
- tnfa (tumor necrosis factor a (TNF superfamily, member 2)): marker via orthology, IEA based on Tnf (Rno)
- tp73 (tumor protein p73): implicated via orthology, IEA based on Trp73 (Mmu)
- vegfaa (vascular endothelial growth factor Aa): marker via orthology, IEA based on Vegfa (Rno)
- vegfab (vascular endothelial growth factor Ab): marker via orthology, IEA based on Vegfa (Rno)
- zgc:174153 (zgc:174153): marker via orthology, IEA based on Ctsl (Rno)
- zgc:174154 (zgc:174154): marker via orthology, IEA based on Ctsl (Rno)
- zgc:174855 (zgc:174855): marker via orthology, IEA based on Ctsl (Rno)
